ventrolateral part of VMH
Mus musculus, Enrichr library Allen Brain Atlas

Set type: genes expressed above or below the brain average in a brain structure
Resource: http://www.brain-map.org/

Up-regulated or higher (301):
Plxnc1 Vil1 Tmem209 Alkbh3 Phtf2 Asb4 Cisd2 Cxcl13 C17ORF74 Ciz1 Pcsk1n Smtn Cmtm8 Dnase2a Adamts3 Magel2 Vma22 Scn7a Six1 Ralgps2 Scara5 Kcnmb1 Cetn3 Hes1 Brd8
Pdia2 Prpsap1 Il13ra1 Smtnl2 Cul7 Tmem176b Ube2q2 Zbtb12 Plcd1 Atg16l2 Myo1f Crybg2 C21ORF62 C8ORF37 Abcc9 C16ORF52 Alox12b Slamf7 Trim28 Rnf139 Slc5a2 Fastkd5 Cfd Smc5 Dlx1
Cdk20 Tmem38b Efna5 Pard6g Plagl1 Sdc2 Npy1r NAT6 Ccnb1 Sell Rabl2 Prr5 Mki67 Rp1l1 Sigirr Pcyox1 Disp3 Rbbp9 Lamb2 Hook3 Slc6a6 Ccdc15 Mlana Trip4 Dpm3
Ets2 Adcy6 Txndc11 Acp2 Heatr1 Erlin2 Itgb5 Axl Fgf23 Mpo Tex28 Gpr35 Klkb1 Acsl1 Tubg2 Anapc4 Adcyap1 Tmem107 Washc4 Crtc3 Polr2c Rsu1 Tnrc6a Vav1 Mknk1
Pdik1l Top3b Slc17a2 Gcnt1 Slc22a13 Vps37c Fezf1 Nr5a1 Hdac7 Dnajc16 Rnf138 Phospho2 Ghrh Nenf Arpc1b Arl6 C2ORF47 Mcm3 Mdfi Ulk3 Hdc Mettl21a Zdhhc20 Zfp64 Cenpq
C11ORF85 Aff4 Gpx3 Rfx1 Tmem161b Tmem190 Bex3 Slc5a3 Thsd1 Slc2a4 Lman1l Gna15 Tslp Ms4a8a Cav1 Hemgn Erp29 Colec11 Dhcr7 Ano1 Rps19 Esyt3 Ripk3 Nudcd2 Fbxl12
Cyp1a1 Gpr62 Galnt1 Pak3 Lars2 Nlrp5 Xpc Eno4 Ccdc8 Fibp Egf Baiap2l2 Ssr3 Galr1 Isl1 Ctss Lman2l Peg10 Tmc6 Pacrgl Anks6 Mrps5 Castor1 Haus8 SERPINA3
Stat5b Atg10 Mrgprx2 P2ry6 Ccne2 Zfp263 LOC101929327 Insl5 Rnps1 Foxj3 Gcc1 Rgs3 Csta1 Atoh1 Amigo2 Rab27a Arl10 KIAA0895 Mob3b Prss50 Recql5 Cinp Ssbp4 Sdc4 Uck2
Glod5 Lrrc10 Spryd4 Crp Avp Nlrx1 Nipsnap3a Mageb16 Arr3 Tmem89 Kif17 Rhbdd2 Nupr1 Vps11 Pigl Crx Ube2a Wdpcp Tbc1d10c Aarsd1 Ccs Ifit1bl2 Ears2 Baz2b Igf2bp1
Frg1 Prpsap2 Clrn3 Ctns Pctp Ar Spaca4 Rrh Pgr Slc5a11 Mpzl2 Otp Kprp Agrp Tmc4 Nle1 Clcc1 Mtmr10 Islr Pomc Prkg2 Tmem176a Ca3 Hyal1 Accs
Gabrq Ccl2 Mtm1 Arhgap36 Meox2 G6pc1 Stmn3 Cbx5 Prg3 B4galt4 Mc3r Marco Brd1 Slc26a8 Sgpp1 Batf3 Fcer1g Kera Ints3 Isyna1 Myl12b Nt5dc2 Hoxd10 Fgd6 Hes7
Taf9b Siglecl1 Zscan10 Alox12 Slamf1 Vat1 Nynrin Ggcx Oxt Kcnv2 Cdhr2 Zfp128 Spmap2 Rpp21 Alpk3 Ddx39b Cyp26a1 Top3a C12ORF56 Mlc1 Ccn4 F3 Tmprss11d Barx2 Mtrf1l
Ddx55

Down-regulated or lower (300):
Aars1 Acbd5 Acvrl1 Adamts4 Adck2 Adprhl1 Adrm1 Afap1 Ahcyl1 Akr1e1 Amd1 Ano7 Aplp2 Apol8 Arhgap44 Arhgef3 Arpc2 Asah2 Asb10 Asb13 Asxl1 Atp5mg Atp5mk Atp6v1e2 Bckdhb
Bltp1 C11ORF87 C14ORF93 C15ORF61 C18ORF32 C18ORF54 C1ORF131 C3ORF17 C4ORF36 Cacng7 Cadm4 Cadps Ccdc91 Ccdc92 Cd207 Cdh17 Cdh19 CDK11A Cdk16 Cel Cfap57 Chat Chlsn Chm Chst9
Ckm Cntnap4 Cog4 Col11a2 Copz2 Coq9 Coro6 Cox6a1 Cpeb3 Cplx1 Crppa Csnk1a1 CYP2C18 Dcaf6 Ddx25 Diaph3 Dnajc12 Dock9 Eef2 Efr3a Ehd3 Eif1ax Eif2b1 Elavl2 Epas1
Ercc1 Extl2 Ezh2 Fabp2 Fam131b Fbxw7 Fgf5 Fgfr2 Fmr1 Fn3k Fndc5 Fxr1 Galnt6 Galr3 Glrb Gng3 Gp2 Gpr158 Gspt1 Gucy1a2 Haao Heatr3 Heg1 Hmx2 Hnrnpk
Hnrnpl Hsd17b7 Hspd1 Ier5l Iffo1 Ifna4 Il13 Il23r Inpp5j Insig2 Ints5 Ipo7 Ipo8 Jkamp Kcnab3 Kcnk1 Kcnk6 Kcnk9 Kdm3b Khdc4 KIAA1522 Kif22 Klf13 Klhl38 Klhl4
Klhl8 Klrd1 Klrg1 Krt12 Krt222 Lgi2 Lin52 Lin7a Llgl1 Lrig2 Ltb Map3k13 Max Mbd3 Mdfic Mdga1 Mecr Med16 Meis2 Mfap3l Mgst3 Mindy3 Mllt10 Mphosph8 Mphosph9
Mrpl54 Mrpl58 Mrps18a Mrs2 Mtg1 Mtnr1b Myo18a Naa50 Nacc2 Napg Ncapd3 Ncoa1 Ndor1 Ndrg4 Ngrn Nhlrc1 Nkiras1 Nmnat2 Nrip3 Nrn1 Nup188 Oxr1 Panx2 Park7 Pax5
pc Pcdha12 Pcdhb6 Pde3a Pds5a Pdzd7 Pex5l Pgp Pip4k2c Pisd Pitrm1 Plxnb3 Polr1e Popdc3 Ppp1cb Ppp1r1b Ppp2r1b Ppp2r3a Ppp5c Pptc7 Pros1 Prpf40b Prrt3 Psmb3 Psmc1
Ptgfrn Ptpre Pygo1 Qrsl1 Rad23a Ranbp1 Rassf3 Rassf5 Rbm3 Rcbtb1 Rgs7bp Rhot1 Rnf145 Rpgrip1 Rps19bp1 Sack1d Sacm1l Scn1a Scn8a Selenom Serpinf1 Sfmbt2 Sfxn4 Sh3pxd2a Shroom2
Slc25a13 Slc2a6 Slc45a1 Slc75a1 Smchd1 Snapc4 Sncb Snx17 Sord Spa17 Sphkap Spsb3 Srm Srpk2 Srsf4 Ss18l2 St13 St3gal6 Stam Star Stk39 Stmn2 Stxbp4 Surf1 Taf1b
Taldo1 Tank Tbc1d5 Tchhl1 Tdp2 Tecpr2 Tecrl Tff1 Timm23 Tlcd2 Tlk2 Tmc2 Tmed5 Tmem25 Tmem26 Tmem98 Tmtc2 Tnks Tpi1 Tpr Trappc3 Trim14 Trim37 Trp53inp2 Tsen15
Tulp1 Tyro3 Ubash3b Ube2j1 Ubl3 Ugcg Unc79 Upk1a UQCRHL Virma Vps36 Vwc2l Ybx2 Ywhag Ywhah Ywhaq Zbtb17 Zfp239 Zfp385b Zfp462 Zfp526 Zfp91 Zkscan3 ZNF397 Zranb1
